Compound: PD217447
Species: Homo sapiens
Database: Probes & Drugs

Targets (5):
- CA7 (carbonic anhydrase 7): biochemical pActivity 7.68
- CA1 (carbonic anhydrase 1): biochemical pActivity 6.36
- LMNA (lamin A/C): biochemical pActivity 6.85
- CA12 (carbonic anhydrase 12): biochemical pActivity 7.3
- CA2 (carbonic anhydrase 2): biochemical pActivity 7.92
